PMC10148153-mmc1.xlsx-BT474 Trap Vs Wt UP BioRep 2-Unnamed 22
Homo sapiens, Enrichr library Rummagene signatures

Study: PMC10148153
Set type: gene sets mined from supplementary tables of open-access papers
Resource: https://rummagene.com/

Labelled up (558):
AASDHPPT, ABCC5, ABCE1, ABCF2, ABCF2-H2BK1, ABHD12, ABL1, ABLIM2, ACACA, ACAP2, ACSS1, ADNP2, AIFM1, AIG1, AKR1A1, ALDH9A1, ALG1, ALG1L2, ANKFY1, ANXA6, AP2B1, APPL1, ARFGAP2, ARFGAP3, ARFGEF1,
ARFIP1, ARHGAP12, ARHGAP29, ARHGAP35, ARHGAP39, ARHGEF1, ARHGEF12, ARHGEF17, ARHGEF5, ARHGEF7, ARID5B, ARMC10, ASAP2, ATG9A, ATP2A3, ATP5F1C, ATP6V1F, ATP7B, ATP9A, AURKB, BABAM1, BAG6, BANF1, BASP1, BCAP31,
BCAR1, BCAS1, BCAS3, BCKDHA, BID, BIRC6, BLNK, BLTP1, BLTP2, BLVRB, BPNT1, BTF3, BUB1B, C2CD2, CAMK2D, CAST, CCDC9, CCNT2, CCT6B, CDC42EP4, CDH1, CDK9, CERS2, CERT1, CGN,
CIAO1, CIT, CLINT1, CLN6, CLPTM1L, CLPX, CMPK1, CNNM4, CNOT10, CNOT7, COBLL1, COPS5, COX7A2, COX7A2P2, CPT1A, CRACD, CRBN, CREB3L4, CRIP2, CRNKL1, CRNN, CTNNA1, CTNNA2, CTNNB1, CTNND1,
CYB5R3, CYCS, CYP51A1, DAAM1, DCP1B, DCTN5, DCUN1D1, DDX19A, DDX41, DDX42, DDX50, DHRS1, DHTKD1, DHX37, DHX58, DICER1, DLD, DLG1, DNAAF2, DNAJA1, DNAJA4, DNAJB6, DNMBP, DOCK7, DOLK,
DSC1, DSC2, DUSP3, DVL1, DVL1P1, DYNC1LI1, ECT2, EDC3, EIF2B1, EIF3H, EIF4EBP2, EIF4ENIF1, ELAPOR1, EMC8, EPB41L2, EPB41L4A, EPB41L4B, EPHA2, EPHB3, ERBB2, ESCO2, ETHE1, EVPL, EXPH5, FABP5,
FABP5P3, FAF2, FAM114A2, FBXL20, FH, FLG2, FLOT2, FLVCR1, FMR1, FNBP1, FOXP4, FSCN1, GAB1, GAB2, GAB4, GLT8D1, GNAQ, GNL1, GNL3L, GON4L, GPAM, GPATCH8, GPN3, GRB10, GRB2,
GRB7, GTF2E2, GTF3C2, H2AC21, HARS2, HBS1L, HECTD1, HLCS, HMGN1, HNMT, HNRNPAB, HRNR, HSP90AB1, HSP90AB3P, HSPA1L, ICMT, IDH3A, IMMT, IMPA2, IMPACT, INSIG2, IPO11, IPO5, IPO8, IQGAP2,
IRS1, ITPK1, JAK1, JPH1, JUP, KANSL3, KAT7, KDM1B, KIAA1143, KIAA1210, KIF1B, KLF16, KLRG2, KRT10, KRT17, KRT2, KRT20, KRT8, KRT85, LANCL1, LAS1L, LASP1, LCMT2, LIMA1, LIMD1,
LMBRD2, LNPEP, LRP10, LSR, LSS, LYPLA1, LYPLAL1, MAEA, MAGT1, MAP4K3, MAPT, MARCKS, MAT1A, MBD1, MBOAT1, MBOAT2, MBOAT7, MCM3, MCM6, MECP2, MED22, MGST3, MIA3, MIDEAS, MINK1,
MLEC, MLF2, MLST8, MRPL53, MRPS12, MRPS25, MRPS34, MRTO4, MT-ATP6, MT1X, MT2A, MUC6, MYH10, MYL6, MYO1G, MYO9B, MYOF, NAA15, NCAPG2, NDFIP1, NDUFB4, NDUFS4, NDUFS6, NEBL, NECAP2,
NF2, NFKBIE, NFXL1, NMT1, NNT, NOL6, NOL9, NOM1, NOS1AP, NOXA1, NSRP1, NT5DC1, NUDCD2, NUMB, NUMBL, NUP107, NUP210, NUP54, OCIAD1, OCLN, OGDH, ORC3, ORMDL2, ORMDL3, PABPN1,
PAK4, PALS1, PARL, PARVB, PAWR, PCBP4, PCGF3, PCIF1, PCYT2, PDS5A, PGAM5, PHKA1, PICALM, PIGS, PIK3R2, PIK3R3, PKM, PKN1, PKP2, PLCH1, PLEC, PLEKHF2, PLRG1, PLS3, PNKD,
POLDIP2, POLE, PON2, PPAT, PPP1CC, PPP2R5C, PREB, PRKAB1, PRKAG1, PRKCI, PRLR, PRPF38B, PRPSAP1, PRPSAP2, PSD3, PSMA1, PSMA6, PSMC6, PSMD1, PSMD12, PTBP3, PTEN, PTK2, PTK7, PTPN1,
PTPN12, PTPN2, PUM1, PURA, PURB, QRICH1, RAB1A, RAB25, RAB27B, RAB2B, RAB30, RAB32, RAB5B, RALBP1, RAN, RAP1GDS1, RAPGEF1, RAPGEF6, RASA2, RB1CC1, RBAK, RBM15, RBM15B, RELCH, RELL1,
RETSAT, RHOD, RIT1, RLF, RMI1, RNF14, RNF213, RNF214, RP9, RPF1, RPL18A, RPL28, RPL3, RPL34, RPL36A, RPL36AL, RPL37A, RPL37AP8, RPS14, RPS18, RPS6KA1, RPS6KA3, RSAD1, S100A11, S100A14,
SACK1B, SAMD1, SAP130, SBSN, SCRIB, SDAD1, SDC2, SENP1, SENP2, SF3A2, SH3D19, SHANK2, SHB, SHC1, SHISA2, SHMT2, SLC12A2, SLC12A7, SLC1A5, SLC25A10, SLC25A15, SLC25A16, SLC25A17, SLC25A5, SLC29A1,
SLC35A1, SLC35A3, SLC35E1, SLC38A1, SLC38A2, SLC39A7, SLC3A2, SLC43A2, SLC4A7, SLC50A1, SLC9A2, SLITRK6, SMAD2, SMAD9, SMARCB1, SNAP23, SNRPG, SNRPGP15, SNX13, SPAG1, SPTAN1, SREK1, SRPRB, SRR, SRRM1,
SSBP1, STK4, STRAP, STRIP1, STT3B, SUCLG1, SUGT1, SYK, SYT7, TAOK2, TBC1D22A, TBCD, TELO2, TEX2, TFB2M, TFIP11, TFRC, TIMM21, TIMM50, TLN2, TM9SF3, TMEM132A, TMEM43, TMEM59, TMEM70,
TMEM97, TMPO, TMSB10, TMX3, TNRC18, TNRC6A, TONSL, TPD52L2, TPX2, TRAK2, TRMT112, TSN, TTC17, TTC27, TUBB, TUBB4A, TXLNA, UACA, UBA1, UBA52, UBAP2, UBE2Z, UBR2, UBXN7, UGCG,
UHRF1, UQCRQ, URGCP, USP11, USP16, USP30, UTP6, VAMP3, VAMP8, VANGL1, VAPA, VAPB, VAV2, VDAC1, VEZF1, VMA22, VMP1, VPS16, VPS35, VPS8, WDR12, WDR26, WDR3, WDR36, WDR44,
WFS1, WLS, YIF1A, YIPF3, YWHAG, YWHAZ, YY1AP1, ZC3H15, ZDHHC5, ZFP3, ZFP30, ZFX, ZMYND8, ZNF12, ZNF124, ZNF136, ZNF143, ZNF146, ZNF189, ZNF22, ZNF266, ZNF420, ZNF429, ZNF451, ZNF561,
ZNF562, ZNF598, ZNF629, ZNF652, ZNF668, ZNF670, ZNF672, ZNF703
